Kinase: VRK1 (VRK serine/threonine kinase 1)
Species: Homo sapiens
Database: KEA3, The Kinase Library library
Content: substrates predicted from peptide-array kinase motifs

Predicted substrates (881):
AAK1, AATF, ABCA1, ABCF2, ABLIM1, ABR, ACIN1, ACTA2, ACTB, ACTC1, ACTG1, ACTG2, ADCY9, ADGRE5, ADGRG1, ADGRG6, ADRA1A, ADRA1D, AFDN, AFF1, AFF4, AGL, AHNAK, AHR, AK1,
AKAP5, AKT1, AKT2, AKT3, ALDOA, ALPG, ALPP, ALYREF, AMOT, ANK2, ANKRD11, ANKZF1, ANXA2, AP1M1, APC, APLP2, APOBEC3G, APP, AR, ARAP3, ARFGEF2, ARHGAP17, ARHGAP19, ARHGEF1, ARHGEF11,
ARHGEF16, ARHGEF18, ARHGEF40, ARMC1, ARPC1B, ARPP21, ARVCF, ASCL2, ASIC2, ATIC, ATOX1, ATP2A1, ATP2A2, ATP2B2, ATP5F1B, ATXN2L, AURKA, AURKB, AURKC, BABAM1, BAG3, BAG6, BATF, BAZ1B, BCAR3,
BECN1, BICD2, BIN1, BIRC5, BIRC6, BLM, BPTF, BRAF, BRCA1, BRWD3, BTK, CABLES2, CACNA1S, CACYBP, CALCOCO2, CAMK1, CAMK1D, CAMK2B, CAMK2G, CAMK4, CAPN2, CARHSP1, CASKIN1, CASKIN2, CASR,
CBL, CCDC86, CCDC9B, CCM2L, CCNF, CCPG1, CCT2, CCT7, CCT8, CD36, CDC20, CDC25B, CDC42, CDC42BPA, CDC42EP1, CDCA3, CDK11A, CDK11B, CDK12, CDK3, CDK7, CDK9, CDKN1A, CDV3, CENPA,
CENPF, CENPU, CHD1L, CHD4, CHEK2, CISD1, CKM, CLASP1, CLCN1, CLDN16, CLIP1, CLK1, CLK4, CNN1, CNNM3, CNP, COQ7, CPEB4, CPOX, CRMP1, CRTC3, CSNK1D, CTBP1, CTDSPL2, CTNNA1,
CTNNA2, CTNNB1, CTNND1, CTTN, CXADR, CXCR4, CYBRD1, CYP2E1, CYP4F3, CYTH1, CYTH2, CYTH3, DAB2, DBF4, DDI2, DDX3X, DDX42, DDX50, DDX6, DENND2B, DEPTOR, DES, DHCR24, DHRS11, DLG1,
DLGAP4, DNAJB1, DNAJC8, DNM3, DNTTIP2, DOCK10, DOCK11, DOT1L, DPY30, DRD1, DRD2, DRD3, DSCAM, DSP, DUT, DVL2, DYRK2, DYRK3, E2F7, EAPP, ECE1, ECPAS, ECT2, EDF1, EEF1A1,
EEF1A2, EEF2, EHD1, EIF2AK2, EIF2AK4, EIF3J, EIF4E, EIF4EBP1, EIF4EBP2, ELF2, ELOA, ENO1, EPB41L2, EPB41L4B, EPHA2, EPHB2, EPHB3, EPHB4, EPRS1, EPS8, EPS8L2, ERG, ESAM, EXOC1, F13A1,
FAM117B, FAM120A, FAM120C, FANCD2, FASN, FBXW2, FGA, FGD3, FGG, FHL1, FIGN, FLII, FLNA, FLNB, FMNL3, FMOD, FNBP4, FNDC3A, FOXG1, FOXJ2, FRAS1, FRK, FRS2, FUBP1, FUS,
FXYD1, G6PD, GAB2, GAPDH, GARRE1, GAS7, GATAD2A, GCSAML, GDI2, GFAP, GIGYF2, GIT1, GJA1, GLCCI1, GLO1, GNB2, GOLPH3, GPATCH8, GPR15, GRAMD2B, GRK5, GRK6, GTF2F1, GTF2I, H2AX,
H3-3A, H3-3B, H3C1, H3C10, H3C11, H3C12, H3C2, H3C3, H3C4, H3C6, H3C7, H3C8, HABP4, HASPIN, HBB, HCK, HDAC4, HEATR3, HIRA, HNRNPA0, HNRNPA1, HNRNPA1L2, HNRNPA2B1, HNRNPA3, HNRNPK,
HNRNPM, HNRNPUL1, HOMER3, HOXB7, HRAS, HRH1, HS1BP3, HSD17B4, HSF1, HSP90B1, HSPA1A, HSPA1B, HSPA2, HSPA5, HSPA8, HTR3A, HTT, HUWE1, HVCN1, HYAL2, IDH1, IDH2, IFI16, IGF2BP3, IL4R,
ILK, IMMT, INCENP, INTS2, IRAK4, IRS2, ITGB1, ITGB2, ITGB3, ITGB4, ITPKA, ITPRID2, JADE2, JPH1, JPT2, JUP, KALRN, KANSL1, KAT7, KCNA5, KCNAB2, KCND3, KCNJ12, KCNQ2, KCNQ3,
KDM5C, KHDRBS1, KIAA1671, KIDINS220, KIF14, KIF2B, KIF3A, KIF4A, KIFC1, KLF10, KMT2E, KNL1, KRAS, KRT18, KRT8, LAD1, LARP1, LASP1, LDB1, LDHB, LETM1, LIG4, LIMA1, LIMK1, LIMK2,
LMBR1, LMNA, LMNB1, LMNB2, LMO7, LPAR1, LPP, LRBA, LRCH2, LRP2, LRP6, LRRC1, LRRC59, LRRFIP1, LRRK2, LSR, LTB4R, LUC7L2, LUC7L3, MAD1L1, MAMLD1, MAP2K2, MAP2K5, MAP2K7, MAP3K1,
MAP3K11, MAP3K20, MAP3K7, MAP4K4, MAPK10, MAPK13, MAPK14, MAPK8, MAPK9, MAPT, MARK1, MARK2, MARK3, MARK4, MASTL, MATR3, MAZ, MB, MBTD1, MCTS1, MDC1, MDM2, MED1, MED29, MELK,
MEX3D, MICALL1, MID1, MID2, MIEF1, MINK1, MKI67, MOSPD3, MPHOSPH9, MRTFA, MTCL1, MTMR3, MTSS2, MYBPC2, MYBPH, MYCBP2, MYH1, MYH14, MYH2, MYH4, MYH7, MYH8, MYH9, MYL11, MYL9,
MYO18A, MYO1E, MYO3A, MYOF, MYOM2, MZF1, NACA, NAP1L1, NAV3, NCAPH, NCF4, NCOA1, NCOR1, NCOR2, NDEL1, NDRG1, NEBL, NEDD1, NEDD4L, NES, NFATC4, NFE2L2, NFKB1, NFKB2, NHERF1,
NHSL3, NIBAN2, NIPBL, NONO, NOXO1, NPAT, NPM3, NPR1, NQO1, NSMCE4A, NUAK2, NUCKS1, NUDT5, NUMA1, NUP210L, NUP35, NUP93, NUP98, OPRM1, OSBP, OSBPL5, OXSR1, PABIR2, PABPC1, PAK1,
PAK2, PAK3, PAK6, PAPSS2, PASK, PATZ1, PCBP2, PCF11, PCGF2, PCM1, PDCD11, PFN1, PGAM1, PGAM2, PGAM4, PGK1, PGM2L1, PHB1, PHB2, PHC3, PHF12, PHF14, PHF6, PHGDH, PHIP,
PHLDB2, PHLPP1, PHRF1, PHTF2, PI4KA, PIDD1, PINK1, PIP4K2A, PIP5K1C, PITPNM1, PKM, PKN1, PKN2, PKN3, PKP1, PKP2, PKP3, PKP4, PLCG2, PLCH1, PLD1, PLEC, PLEK, PLEKHA2, PLEKHN1,
PLK1, PLK3, PLK4, PNN, POF1B, POLDIP2, POLE, POLH, POLR1F, PPFIA1, PPFIBP2, PPIA, PPIAL4C, PPIAL4D, PPIAL4E, PPIAL4F, PPM1K, PPP1CC, PPP1R14A, PPP1R14B, PPP1R14C, PPP1R14D, PPP1R1A, PPP2R5C, PPP2R5D,
PRAG1, PRC1, PREX1, PRKAA1, PRKAA2, PRKAB1, PRKACA, PRKACB, PRKACG, PRKCA, PRKCB, PRKCD, PRKCE, PRKCG, PRKCH, PRKCI, PRKCQ, PRKCSH, PRKCZ, PRKDC, PRKG1, PRKX, PRMT5, PRP4K, PRPF3,
PRPF6, PRR11, PRR5L, PRRC2A, PRRC2B, PSD4, PSIP1, PSMC3, PTEN, PTGDR2, PTH1R, PTPN12, PTTG1, PURA, PUS7, PXN, PYGM, RAB10, RAB11A, RAB11B, RAB13, RAB1A, RAB1B, RAB25, RAB29,
RAB2A, RAB2B, RAB30, RAB44, RAB5A, RAC1, RAC2, RAC3, RACK1, RAD51, RAF1, RAI1, RALGAPA2, RAN, RAP1GAP, RAPGEF1, RASAL3, RASGRP2, RASGRP3, RASSF1, RASSF8, RBBP8, RBL2, RBM47, RCC2,
REEP3, RELCH, REPS1, RFC1, RFX1, RGS14, RHBDD1, RIF1, RIGI, RING1, RNF181, ROCK1, ROCK2, RPA2, RPL35, RPLP0, RPS14, RPS15, RPS2, RPS6KB1, RPS6KB2, RPS7, RRP1, RRP1B, RYR1,
S1PR1, SACK1H, SAMD9, SAMHD1, SART1, SATB1, SBDS, SBF1, SCAMP2, SCNM1, SEC11C, SEC16A, SEC61B, SEMA4C, SEPHS1, SF3B1, SFT2D1, SGK1, SGK2, SGK3, SH2D4B, SH3PXD2A, SHB, SHC1, SHROOM3,
SIK1, SIK2, SIK3, SIN3A, SIRT6, SIRT7, SLAMF6, SLC12A6, SLC16A3, SLC1A3, SLC26A6, SLC39A7, SLC4A1AP, SLC4A4, SLC6A3, SLC7A5, SLC9A1, SLTM, SLX4, SLX9, SMAD4, SMARCAD1, SMIM13, SNAP23, SNRK,
SNRPA, SNTA1, SNTB2, SNX16, SON, SP110, SPAG5, SPATA13, SPEN, SPN, SPRY2, SPTBN1, SRFBP1, SRGAP1, SRP72, SRPK1, SRPK2, SRPK3, SRRM1, SRRM2, SRSF3, SSTR2, SSTR5, STAC3, STAT1,
STATH, STIM2, STK11, STK24, STK25, STK26, STK3, STK38, STK38L, STK39, STK4, STON2, STRN3, STX4, STX7, STXBP3, SUGT1, SUN1, SUN2, SUPT16H, SUPT5H, SV2A, SYDE1, SYNM, SYT6,
TAF1, TAGLN2, TAGLN3, TANC1, TARDBP, TBC1D10C, TBC1D4, TBL1X, TBXA2R, TCEA1, TCF12, TCF3, TCOF1, TECPR2, TENT2, TFB2M, TGM1, TICRR, TJAP1, TJP2, TLN1, TMCC3, TMEM236, TMEM41B, TMEM63B,
TMPO, TNIK, TNKS, TNRC6B, TNS1, TOR1AIP1, TOR1AIP2, TP53, TPI1, TRA2A, TRA2B, TRAK1, TRIM24, TRIM28, TRIP10, TRIP12, TRIR, TRPC3, TRPC6, TRPM7, TRRAP, TSC2, TTC7A, TTN, TUBA1A,
TUBA1B, TUBA1C, TUBA3C, TUBA3D, TUBA3E, TUBA4A, TUBA8, TUBB, TUBB2A, TUBB2B, TUBB4A, TUBB4B, TUBB6, TUBB8, TUBB8B, TUFM, UBA6, UBAP2L, UBASH3B, UBE2S, UBE3A, UBR5, USP15, USP24, VAPA,
VASP, VAV1, VAX2, VCL, VDAC1, VIL1, VIM, VPS26B, VRK1, VRK2, VRK3, VTA1, WAC, WASHC2A, WASHC2C, WDR62, WIPI2, WWC1, YWHAB, ZAP70, ZBTB21, ZC3H10, ZC3H14, ZC3HC1, ZCCHC8,
ZNF280C, ZNF592, ZNF687, ZNF704, ZNHIT1, ZZEF1
